Organism: Caenorhabditis elegans
Source: WormEnrichr library GO Biological Process GeneRIF Predicted zscore
Set type: genes predicted for the term from their co-expression with genes already linked to it

Genes (200):
aat-5, abts-3, acy-1, aex-3, amt-3, apa-2, arcp-1, atgp-1, atln-2, B0198.3, bam-2, bug-1, C03H5.6, C29H12.6, cah-6, camt-1, ccb-1, cdka-1, cest-19, cfi-1, cha-1, che-12, ckr-2, cla-1, clip-1,
cpna-5, ctbp-1, daf-5, dep-1, dgk-1, dgk-3, dgk-5, DH11.5, dlk-1, dmsr-1, dmsr-8, dop-5, dyc-1, dyn-1, eat-4, egl-10, egl-19, egl-2, egl-8, exc-7, F10E7.9, F21D12.3, F28E10.1, F32B5.7, F33G12.6,
F54C8.6, F54E4.3, F54G2.1, fmil-1, frm-3, frm-8, gar-2, gbb-1, gfrl-1, glc-3, gpa-7, gpb-1, gpcp-1, grk-2, H01G02.3, H10E21.5, H11E01.3, hda-4, hif-1, hlh-30, ida-1, ilcr-1, inx-1, jac-1, jip-1,
jnk-1, jph-1, K05F1.6, K09F5.6, kin-1, kin-2, klp-4, kvs-3, lad-2, ldb-1, lec-3, lev-10, lgc-39, lin-14, lin-59, M02E1.1, M03C11.1, madd-2, madd-4, marc-5, max-1, mfsd-6, mgl-2, mgl-3, mig-39,
miz-1, mpz-1, nca-2, ncx-4, nep-11, nep-21, nep-26, nhr-1, nhr-157, nlg-1, nlr-1, nrsn-1, nrx-1, nssp-70, olrn-1, pde-1, pde-3, pde-4, pdfr-1, pef-1, pitp-1, plc-1, pll-1, plx-2, ptl-1,
ptp-1, ptp-3, qui-1, rab-3, rbf-1, rgs-6, rhgf-1, rig-3, rimb-1, rpm-1, rpy-1, sad-1, seb-3, shl-1, shn-1, sipa-1, slo-1, sma-9, spc-1, spv-1, sup-37, syd-1, syg-1, T12A7.2, T13H5.1,
T28D6.4, T28D6.5, tag-180, tax-6, tba-5, tbc-16, tmc-1, tom-1, tpa-1, trk-1, trp-2, twk-2, ubc-17, unc-1, unc-10, unc-103, unc-104, unc-13, unc-14, unc-16, unc-18, unc-2, unc-31, unc-36, unc-41,
unc-43, unc-44, unc-53, unc-64, unc-7, unc-70, unc-73, unc-77, unc-79, unc-80, unc-9, W03G11.4, W05H12.1, wdfy-3, Y43F8C.3, Y47A7.2, Y54G2A.26, Y64G10A.7, zag-1, ZC581.9, zfh-2, zfp-1, ZK265.7, ZK287.1, zoo-1

Gene set: negative regulation of locomotion (GO:0040013)
